GOBP_REGULATION_OF_CELLULAR_RESPIRATION
Homo sapiens, MSigDB 2026.2.Hs, GO biological process

regulation of cellular respiration

Exact source: GO:0043457

Members (43):
- SIRT3 (sirtuin 3)
- ISCU (iron-sulfur cluster assembly enzyme)
- MLXIPL (MLX interacting protein like)
- NOP53 (NOP53 ribosome biogenesis factor)
- PINK1 (PTEN induced kinase 1)
- PARK7 (Parkinsonism associated deglycase)
- PRELID1 (PRELI domain containing 1)
- NUPR1 (nuclear protein 1, transcriptional regulator)
- OPN3 (opsin 3)
- VCP (valosin containing protein)
- IL10RB (interleukin 10 receptor subunit beta)
- OAS1 (2'-5'-oligoadenylate synthetase 1)
- SLC25A33 (solute carrier family 25 member 33)
- IDE (insulin degrading enzyme)
- ETFRF1 (electron transfer flavoprotein regulatory factor 1)
- PPIF (peptidylprolyl isomerase F)
- AK4 (adenylate kinase 4)
- IFNLR1 (interferon lambda receptor 1)
- NOS2 (nitric oxide synthase 2)
- IFNAR1 (interferon alpha and beta receptor subunit 1)
- ARL2 (ARF like GTPase 2)
- IFNG (interferon gamma)
- TRAP1 (TNF receptor associated protein 1)
- STARD7 (StAR related lipid transfer domain containing 7)
- ATP7A (ATPase copper transporting alpha)
- TNF (tumor necrosis factor)
- UQCC2 (ubiquinol-cytochrome c reductase complex assembly factor 2)
- CBFA2T3 (CBFA2/RUNX1 partner transcriptional co-repressor 3)
- ABCD1 (ATP binding cassette subfamily D member 1)
- SHMT2 (serine hydroxymethyltransferase 2)
- IL4 (interleukin 4)
- MACROH2A1 (macroH2A.1 histone)
- MLDHR (mitochondrial lactate dehydrogenase regulator)
- TRPV4 (transient receptor potential cation channel subfamily V member 4)
- PNPT1 (polyribonucleotide nucleotidyltransferase 1)
- SNCA (synuclein alpha)
- ACTN3 (actinin alpha 3)
- SURMIR (SLC35A4 uORF mitochondrial inner membrane regulator)
- COXFA4L2 (cytochrome c oxidase hypoxia associated subunit FA4L2)
- RHOA (ras homolog family member A)
- TEFM (transcription elongation factor, mitochondrial)
- MIR210 (microRNA 210)
- PRDM16 (PR/SET domain 16)
